Organism: Xenopus laevis
Source: Alliance of Genome Resources disease annotations
Evidence codes: IEA electronic annotation

Associated genes (1):
- otulin.S (OTU deubiquitinase with linear linkage specificity S homeolog): implicated via orthology, IEA based on OTULIN (Hsa)

Disease: immunodeficiency 107
A primary immunodeficiency disease that is characterized by the development of invasive and severe life-threatening infections with S. aureus affecting the skin and/or lungs and that has material basis in heterozygous mutation in the OTULIN gene on chromosome 5p15.
Identifier: DOID:0061076
Synonyms: IMD107
Parent terms: is a autosomal dominant disease; is a primary immunodeficiency disease; is a lung disease; is a Staphylococcal Infections
